Organism: Gallus gallus
Source: miEAA, miRBase Seed family mature

microRNAs (2):
gga-miR-6602-5p gga-miR-6621-5p

microRNA set: CAGGGAU
